Regulation of gene expression in early pancreatic precursor cells
Homo sapiens, Harmonizome dataset Reactome Pathways

Link: http://www.reactome.org/PathwayBrowser/#/R-HSA-210747
Set type: pathway
Association: protein-pathway associations from curated pathways
Measurement: association by literature curation

Genes (8):
- ONECUT1 (one cut homeobox 1)
- NR5A2 (nuclear receptor subfamily 5 group A member 2)
- NKX6-1 (NK6 homeobox 1)
- HNF1B (HNF1 homeobox B)
- PDX1 (pancreatic and duodenal homeobox 1)
- FGF10 (fibroblast growth factor 10)
- ONECUT3 (one cut homeobox 3)
- PTF1A (pancreas associated transcription factor 1a)
